Gene list: defense response to tumor cell
Species: Homo sapiens
Database: Harmonizome dataset GO Biological Process Annotations 2023
Description: Reactions triggered in response to the presence of a tumor cell that act to protect the cell or organism. (Gene Ontology, GO_0002357)
Link: http://amigo.geneontology.org/amigo/term/GO_0002357
Set type: biological process
Association: gene-biological process associations from curated gene annotations
Measurement: association by literature curation

Genes (13):
- ABI3 (ABI family member 3)
- CASC2 (cancer susceptibility 2)
- DAPK1 (death associated protein kinase 1)
- DLEC1 (DLEC1 cilia and flagella associated protein)
- KLF4 (KLF transcription factor 4)
- LAPTM5 (lysosomal protein transmembrane 5)
- PLK5 (polo like kinase 5 (inactive))
- PRDX2 (peroxiredoxin 2)
- PRF1 (perforin 1)
- RBMS3 (RNA binding motif single stranded interacting protein 3)
- RELA (RELA proto-oncogene, NF-kB subunit)
- SPI1 (Spi-1 proto-oncogene)
- TNFRSF10B (TNF receptor superfamily member 10b)
